Structure: ABarpappap
Species: Caenorhabditis elegans
Database: WormBase anatomy annotations
Description: Embryonic cell of pedigree ABarpappap, precursor of hyp5 syncytium.
Identifier: WBbt:0006085
Parent terms: is a embryonic cell

Genes expressed here (3):
- egl-18 (Putative transcription factor egl-18): WBPaper00004833
- elt-6 (Transcription factor elt-6): WBPaper00004833
- hcp-3 (Histone H3-like centromeric protein hcp-3): uncertain, WBPaper00005281

Genes expressed here: WBPaper00040986 (4):
unc-130, cdc-5L, nhr-49, saeg-2
